Organism: Homo sapiens
Source: miEAA, NPInter mature

microRNAs (77):
hsa-miR-1183 hsa-miR-1271-5p hsa-miR-1276 hsa-miR-128-3p hsa-miR-1284 hsa-miR-129-2-3p hsa-miR-1305 hsa-miR-1323 hsa-miR-144-3p hsa-miR-145-3p hsa-miR-146a-3p hsa-miR-146b-3p hsa-miR-150-3p hsa-miR-155-3p hsa-miR-181a-3p hsa-miR-181d-5p hsa-miR-182-3p hsa-miR-186-3p hsa-miR-192-3p hsa-miR-19b-1-5p hsa-miR-203a-3p hsa-miR-204-5p hsa-miR-20a-3p hsa-miR-211-5p hsa-miR-2113
hsa-miR-216a-3p hsa-miR-218-1-3p hsa-miR-2276-3p hsa-miR-27a-3p hsa-miR-27b-3p hsa-miR-28-3p hsa-miR-30a-3p hsa-miR-30b-3p hsa-miR-30c-1-3p hsa-miR-30d-3p hsa-miR-30e-3p hsa-miR-3133 hsa-miR-3140-3p hsa-miR-320a-3p hsa-miR-320b hsa-miR-320c hsa-miR-320d hsa-miR-335-3p hsa-miR-3681-3p hsa-miR-379-3p hsa-miR-382-3p hsa-miR-411-3p hsa-miR-421 hsa-miR-4282 hsa-miR-433-3p
hsa-miR-4429 hsa-miR-466 hsa-miR-494-3p hsa-miR-505-3p hsa-miR-508-3p hsa-miR-541-3p hsa-miR-542-3p hsa-miR-545-3p hsa-miR-548g-3p hsa-miR-548n hsa-miR-548o-3p hsa-miR-548x-3p hsa-miR-551b-3p hsa-miR-561-3p hsa-miR-567 hsa-miR-577 hsa-miR-579-3p hsa-miR-584-5p hsa-miR-625-3p hsa-miR-635 hsa-miR-664a-3p hsa-miR-708-3p hsa-miR-802 hsa-miR-888-3p hsa-miR-892b
hsa-miR-9-3p hsa-miR-96-3p

microRNA set: ELL2
